Organism: Danio rerio
Source: Alliance of Genome Resources disease annotations
Evidence codes: IEA electronic annotation

Associated genes (1):
- rragd (ras-related GTP binding D): implicated via orthology, IEA based on RRAGD (Hsa)

Disease: renal hypomagnesemia 7, with or without dilated cardiomyopathy
A hypomagnesemia characterized by renal salt wasting resulting in hypomagnesemia with secondary effects such as hypokalemia or hypocalcemia that has material basis in heterozygous mutation in the RRAGD gene on chromosome 6q15.
Identifier: DOID:0060972
Synonyms: HOMG7; RRAGD-RELATED CONDITION
Parent terms: is a autosomal dominant disease; is a primary hypomagnesemia; is a renal tubular transport disease
